Organism: Dictyostelium discoideum
Source: Gene Ontology annotations
Aspect: biological process
Evidence codes: IBA biological aspect of ancestor; IEA electronic annotation; IEP expression pattern; IGI genetic interaction; IMP mutant phenotype; TAS traceable author statement

Genes annotated directly (32):
- act10 (hypothetical protein): involved in, TAS PMID:15726806
- act1 (hypothetical protein): involved in, TAS PMID:15726806
- act2 (hypothetical protein): involved in, TAS PMID:15726806
- act14 (hypothetical protein): involved in, TAS PMID:15726806
- hipA (ENTH domain-containing protein): involved in, IEA; IBA
- abcG2 (ABC transporter G family protein): involved in, IGI with rtoA PMID:11719559
- act5 (hypothetical protein): involved in, TAS PMID:15726806
- act15 (hypothetical protein): involved in, TAS PMID:15726806
- act13 (hypothetical protein): involved in, TAS PMID:15726806
- act19 (hypothetical protein): involved in, TAS PMID:15726806
- act11 (hypothetical protein): involved in, TAS PMID:15726806
- act20 (hypothetical protein): involved in, TAS PMID:15726806
- myoF (class I myosin): involved in, IBA; IEA
- nsfA (N-ethylmaleimide-sensitive fusion protein): acts upstream of or within, IMP PMID:12183371; IMP PMID:17606987
- act6 (hypothetical protein): involved in, TAS PMID:15726806
- DDB_G0281669 (hypothetical protein): acts upstream of or within, IEP PMID:22307974
- paxB (hypothetical protein): acts upstream of or within, IMP PMID:19213599
- act9 (hypothetical protein): involved in, TAS PMID:15726806
- act16 (hypothetical protein): involved in, TAS PMID:15726806
- cshA (citrate synthase): acts upstream of or within, IMP PMID:15225305
- rac1B (Rho GTPase): acts upstream of or within, IMP PMID:16415044
- DDB_G0279649 (Arf GTPase activating protein): acts upstream of or within, IMP PMID:25189617
- act4 (hypothetical protein): involved in, TAS PMID:15726806
- act8 (hypothetical protein): involved in, TAS PMID:15726806
- cryS (crystal protein): acts upstream of or within, IMP PMID:11112340
- abcG18 (ABC transporter G family protein): involved in, IGI with rtoA PMID:11719559
- act12 (hypothetical protein): involved in, TAS PMID:15726806
- corA (WD-40 repeat-containing protein): acts upstream of or within, TAS PMID:15726806
- myoA (class I myosin): involved in, IBA; IEA
- act21 (hypothetical protein): involved in, TAS PMID:15726806
- myoE (class I myosin): involved in, IBA; IEA
- act7 (hypothetical protein): involved in, TAS PMID:15726806

Genes annotated directly: involved in, IBA (21):
- ap1b1 (adaptor-related protein complex 1, beta 1 subunit)
- ap3b-1 (beta adaptin)
- ap3b-2 (beta adaptin)
- ap4b1 (adaptor-related protein complex 4, beta 1 subunit)
- atp9b (ATPase, class II, type 9B)
- cln3 (Batten's disease protein Cln3 family protein)
- DDB_G0268820 (hypothetical protein)
- DDB_G0280813 (FYVE-type zinc finger-containing protein)
- DDB_G0282233 (hypothetical protein)
- DDB_G0287325 (hypothetical protein)
- DDB_G0293098 (hypothetical protein)
- myoB (class I myosin)
- myoC (class I myosin)
- myoD (class I myosin)
- myoG (unconventional myosin heavy chain)
- myoH (hypothetical protein)
- myoI (class VII unconventional myosin)
- myoJ (hypothetical protein)
- myoK (class I myosin)
- myoM (Rac guanyl-nucleotide exchange factor)
- pikE (phosphatidylinositol 3-kinase)

Genes annotated directly: involved in, IEA (4):
- arcB (actin related protein 2/3 complex, 34 kDa subunit)
- chcA (clathrin heavy chain)
- DDB_G0269874 (hypothetical protein)
- DDB_G0281235 (hypothetical protein)

Further genes annotated to more specific terms (164):
adcB, atg12, pkbA, sadA, sdhA, DDB_G0282853, lmpB, rabR, act27, act22, DDB_G0280437, tpp1, dymA, gp130, cap, DDB_G0269934, act18, ampA, DDB_G0274805, pikB, trrA, racG, rasG, rabK2, ap2a1-2,
act29, DDB_G0288569, lmpA, DDB_G0294571, rabM, sibB, vatM, abpC, proA, rasD, rasW, atg1, rsmB, clmA, fia, aph1, arpB, midA, act24, dymB, arcC, act25, DDB_G0274871, ncstn, rab7A,
act28, psenB, DDB_G0272368, rabQ, adcC, rabL, DDB_G0289081, rabN1, act17, act23, vasP, pip5k3, DAip1, sibC, arcE, phg2, DDB_G0272999, ap2a1-1, apm3, rdiA, vmp1, rasB, rsmA, gpaB, plc,
rasX, pakA, rasY, DDB_G0289105, apm2, prpf4B, nramp1, comA, DDB_G0272486, rasS, lis1, alyA, pikA, gpbA, tirA, DDB_G0279183, tstD, DDB_G0271730, arcD, Dd5P4, phg1a, dnajc13, act3, atg5, lvsB,
gefF, forG, act26, shkA, ap2s1, arpC, rasC, sibD, phg1c, rabK1, proB, DDB_G0293786, grlL, rabN2, DDB_G0282861, pakB, nhe1, vacC, rgaA, gefB, psenA, racH, vacB, abpA, lmpC,
atg9, hgsA, talA, DDB_G0270098, vacA, racB, DDB_G0283827, forB, sibA, snfA, scrA, DDB_G0285927, rasV, ctxA, cdk5, arcA, clc, phg1b, crtA, ppk1, DDB_G0276227, lvsA, drkC, rabK3, corB,
DDB_G0291275, rasU, DDB_G0276447, pikF, rab7B, DDB_G0271552, DDB_G0272192, cnxA, pldY, rasZ, DDB_G0284167, rab2A, mhcA, tipD

GO term: endocytosis
A cellular process in which cells take up external materials or membrane constituents by the invagination of a part of the plasma membrane to form a new membrane-bounded vesicle.
Identifier: GO:0006897
Synonyms: endocytic import into cell; vesicle endocytosis
Parent terms: is a import into cell
Child terms with annotated genes: receptor-mediated endocytosis (12); pinocytosis (73); phagocytosis (140)
